Organism: Homo sapiens
Source: DisGeNET, all sources
Class: Disease or Syndrome

Score 0.3 or more (1):
TRPV1

Score below 0.1, mostly text-mined (18):
GER, AGA, CCNB1, CD44, CEACAM5, FAP, IL1A, IL1B, MLH1, STC1, IL18RAP, PLA2G15, HPGDS, ANGPTL4, GOLM1, DHTKD1, ACSS2, ACCS

Disease: Esophageal Diseases
UMLS: C0014852
